MP:0002757 decreased vertical activity
Mus musculus, Enrichr library MGI Mammalian Phenotype 2017

Set type: genes associated with a phenotype

Genes (127):
Ifng, Hrh1, Wfs1, Plat, Aspa, Cyp27b1, Kcnn2, Smn1, Isca1, Prnp, Dixdc1, Park7, Rtn4r, Gng8, Gjc2, Gtf2ird1, Drd2, Cdh4, Camk4, Otop1, Abcd1, Gtf2i, Far2, Adh7, Myh1,
Slc12a5, Bicdl1, Elfn1, Miga1, Col1a1, Drd4, Esr1, Tspan18, Psip1, Idua, Drd1, Cybb, Grin2c, Trmt1l, Ehmt1, Gprasp1, Vdr, Gjb6, Alk, Esr2, Vangl2, Atxn3, Sorbs2, Magel2, Htt,
Clcn6, Bckdk, Atm, Pde10a, Sp4, Pcsk1n, Slc18a2, Sstr2, Hprt1, Ptpra, Adcy5, Olfm2, Ciz1, Bdnf, Kcnj11, Grin1, Gria4, Nr1d1, Cdh23, Ireb2, Disc1, Nrcam, Shank3, D630045J12Rik, Crhr2,
Wsb2, Snap25, Cplx2, Trib2, Ap4e1, Grin2d, Sez6, Comt, Htr1a, Creb1, Cnr1, Pitrm1, Mtm1, Scube3, Ubr1, Pitx3, Hexa, Pja2, CKMT1A, Slc6a2, Npy, Mfsd2a, Glb1, Vezt, Tpp1,
Thrb, Selenop, Hmgn1, Vps35, Nlgn3, Grid2, Tnf, Gaa, Apoe, Dlg4, Bex1, C12ORF10, Clpp, Sh3gl2, Selenon, Hcrt, Grin2a, Adra1d, Espn, Hdgf, Cacng2, Ghrhr, Cpe, Slc6a3, Apod,
Crebbp, Mecp2
